Disease: familial hyperinsulinemic hypoglycemia 8
Species: Danio rerio
Database: Alliance of Genome Resources disease annotations
Description: A hyperinsulinemic hypoglycemia characterized by protein-related hypoglycemia and persistent mild hyperammonemia and that has material basis in homozygous mutation in the SLC25A36 gene on chromosome 3q23.
Identifier: DOID:0081328
Synonyms: HHF8
Parent terms: is a autosomal recessive disease; is a hyperinsulinemic hypoglycemia
Evidence codes: IEA electronic annotation

Associated genes (3):
- slc25a33 (solute carrier family 25 member 33): implicated via orthology, IEA based on RIM2 (Sce)
- slc25a36a (solute carrier family 25 member 36a): implicated via orthology, IEA based on RIM2 (Sce), SLC25A36 (Hsa)
- slc25a36b (solute carrier family 25 member 36b): implicated via orthology, IEA based on SLC25A36 (Hsa)
